Organism: Homo sapiens
Source: miEAA, miRWalk GO mature

microRNAs (23):
- hsa-miR-23a-3p
- hsa-miR-324-5p
- hsa-miR-17-3p
- hsa-miR-335-5p
- hsa-miR-215-5p
- hsa-miR-155-5p
- hsa-miR-191-5p
- hsa-miR-30a-5p
- hsa-miR-93-3p
- hsa-miR-1-3p
- hsa-miR-324-3p
- hsa-miR-10a-5p
- hsa-miR-192-5p
- hsa-miR-615-3p
- hsa-miR-16-5p
- hsa-miR-124-3p
- hsa-miR-423-3p
- hsa-miR-34a-5p
- hsa-miR-18a-3p
- hsa-miR-500a-3p
- hsa-miR-26b-5p
- hsa-let-7b-5p
- hsa-miR-19b-3p

microRNA set: GO0043651 linoleic acid metabolic process
